Organism: Homo sapiens
Source: Harmonizome dataset HMDB Metabolites of Enzymes
Set type: metabolite
Association: protein-metabolite associations by manual literature curation
Measurement: association by literature curation

Genes (77):
ABCB4, APOA5, ARFGAP1, ATP10A, ATP10B, ATP10D, ATP11A, ATP11B, ATP11C, ATP8A1, ATP8A2, ATP8B1, ATP8B2, ATP8B3, ATP8B4, ATP9A, BDH1, CEPT1, CHKA, CHPT1, CLC, LCAT, LPCAT1, LPCAT2, LPCAT3,
LRAT, LYPLA1, LYPLA2, MOGAT2, PCTP, PCYT1A, PCYT1B, PEBP1, PEBP4, PEMT, PITPNA, PITPNB, PITPNM1, PITPNM2, PITPNM3, PLA2G10, PLA2G12A, PLA2G12B, PLA2G15, PLA2G1B, PLA2G2A, PLA2G2C, PLA2G2D, PLA2G2E, PLA2G2F,
PLA2G3, PLA2G4A, PLA2G4B, PLA2G4C, PLA2G4D, PLA2G4E, PLA2G4F, PLA2G5, PLA2G6, PLB1, PLCD3, PLD1, PLD2, PLD3, PLD4, PLD6, PLSCR1, PLSCR2, PLSCR3, PLSCR4, PLSCR5, PLTP, PNPLA6, PTDSS1, SCGB1A1,
SGMS1, SGMS2

Set: PC(16:0/20:4(5Z,8Z,11Z,14Z))
Link: http://www.hmdb.ca/metabolites/HMDB07982
